# B cell, Blood

Organism: Homo sapiens
Source: CellMarker 2.0
Tissue: Blood
Condition: normal

Marker genes (53):
- JCHAIN (joining chain of multimeric IgA and IgM): reported as IGJ; experiment (PMID 32114394)
- CD52 (CD52 molecule): experiment (PMID 33593977)
- IGHG4 (immunoglobulin heavy constant gamma 4 (G4m marker)): experiment (PMID 33042130)
- CD79: review (PMID 30324425)
- IGHG1 (immunoglobulin heavy constant gamma 1 (G1m marker)): experiment (PMID 33042130)
- CD45RA: experiment (PMID 33224147)
- TNFSF13B (TNF superfamily member 13b): reported as CD257; experiment (PMID 23722608)
- HLA-DOA1: experiment (PMID 32554932)
- PMAIP1 (phorbol-12-myristate-13-acetate-induced protein 1): experiment (PMID 32114394)
- CD24 (CD24 molecule): experiment (PMID 33042130)
- CD3: experiment (PMID 33048842, 34925369)
- CD99 (CD99 molecule (Xg blood group)): experiment (PMID 33042130)
- TCF4 (transcription factor 4): experiment (PMID 32114394)
- CR1P1: experiment (PMID 32114394)
- CD74 (CD74 molecule): experiment (PMID 31176620, 33674591)
- CC19: experiment (PMID 32973793)
- CD79A (CD79a molecule): experiment (PMID 34488842)
- BCL6 (BCL6 transcription repressor): experiment (PMID 33042130)
- IGHA1 (immunoglobulin heavy constant alpha 1): experiment (PMID 33042130)
- NCAM1 (neural cell adhesion molecule 1): reported as CD56; experiment (PMID 33048842)
- CXCR4 (C-X-C motif chemokine receptor 4): experiment (PMID 32114394)
- MS4A1 (membrane spanning 4-domains A1): reported as CD20, FMC7; experiment (PMID 25254006, 30873150, 31338093, 32554932, 32783921, 33042130, 33240269, 33472616, 33827925, 33891889, 34001847, 34521850); review (PMID 34521820, 34785648)
- CD28 (CD28 molecule): experiment (PMID 23722608)
- PTPRC (protein tyrosine phosphatase receptor type C): reported as B220, CD45; experiment (PMID 32707035, 33224147); review (PMID 30324425)
- BANK1 (B cell scaffold protein with ankyrin repeats 1): experiment (PMID 32114394)
- CDK1 (cyclin dependent kinase 1): experiment (PMID 35144926)
- AICDA (activation induced cytidine deaminase): reported as AID; experiment (PMID 23722608)
- MKI67 (marker of proliferation Ki-67): experiment (PMID 35144926)
- CD120: experiment (PMID 33815362)
- NR4A1 (nuclear receptor subfamily 4 group A member 1): experiment (PMID 33042130)
- IGHD (immunoglobulin heavy constant delta): experiment (PMID 33042130)
- FCER2 (Fc epsilon receptor II): experiment (PMID 32114394)
- IGHM (immunoglobulin heavy constant mu): experiment (PMID 33042130)
- CD86 (CD86 molecule): experiment (PMID 23722608)
- B2M (beta-2-microglobulin): experiment (PMID 31176620)
- CD38 (CD38 molecule): experiment (PMID 23722608, 33042130, 34521850)
- IGHG2 (immunoglobulin heavy constant gamma 2 (G2m marker)): experiment (PMID 33042130)
- IGHA2 (immunoglobulin heavy constant alpha 2 (A2m marker)): experiment (PMID 33042130)
- CD14 (CD14 molecule): experiment (PMID 30746468, 33048842)
- CCR7 (C-C motif chemokine receptor 7): experiment (PMID 33042130, 34691592)
- CD5 (CD5 molecule): review (PMID 31364186)
- CD79B (CD79b molecule): experiment (PMID 31619476, 33352111, 34001847)
- CD27 (CD27 molecule): experiment (PMID 33042130)
- ADAM28 (ADAM metallopeptidase domain 28): experiment (PMID 32114394)
- CD19 (CD19 molecule): company (PMID ); experiment (PMID 21149806, 23688120, 30746468, 30885223, 31130961, 31402918, 31439679, 31471299, 31681279, 32286626, 32377375, 32717179); review (PMID 30324425, 32599342, 35048186, 35309313)
- MME (membrane metalloendopeptidase): reported as CD10; experiment (PMID 23722608, 33593977)
- VPREB3 (V-set pre-B cell surrogate light chain 3): experiment (PMID 32114394)
- TCL1A (TCL1 family AKT coactivator A): experiment (PMID 32114394)
- CD1C (CD1c molecule): experiment (PMID 33042130)
- TFRC (transferrin receptor): reported as CD71; experiment (PMID 23722608)
- HLA-DRA (major histocompatibility complex, class II, DR alpha): experiment (PMID 31176620)
- JUNB (JunB proto-oncogene, AP-1 transcription factor subunit): experiment (PMID 31176620)
- CDC20 (cell division cycle 20): experiment (PMID 35144926)

Cell Ontology: CL:0000236
Papers: Human lymphocyte markers defined by antibodies derived from somatic cell hybrids. IV. A monoclonal antibody reacting specifically with a subpopulation of human B lymphocytes. Journal of immunology (Baltimore, Md. : 1950) 1981 (PMID 6970772) | Efficacy and safety of mitoxantrone in patients with highly relapsing neuromyelitis optica. Archives of neurology 2010 (PMID 21149806) | Diurnal redistribution of human lymphocytes and their temporal associations with salivary cortisol. Chronobiology international 2013 (PMID 23688120) | TLR2-activated B cells are phenotypically similar to the abnormal circulating B cells seen preceding the diagnosis of AIDS-related NHL diagnosis. Journal of acquired immune deficiency syndromes (1999) 2013 (PMID 23722608) | Evaluation of clinico-epidemiological and histopathological features of pityriasis rosea. Postepy dermatologii i alergologii 2014 (PMID 25254006) | Investigating the aetiology of adverse events following HPV vaccination with systems vaccinology. Cellular and molecular life sciences : CMLS 2019 (PMID 30324425) | CellFishing.jl: an ultrafast and scalable cell search method for single-cell RNA sequencing. Genome biology 2019 (PMID 30744683) | Multiplexed enrichment and genomic profiling of peripheral blood cells reveal subset-specific immune signatures. Science advances 2019 (PMID 30746468)
